ray precursor cell
Caenorhabditis elegans, Alliance of Genome Resources curated wild-type expression

Precursor cell of the male sensory ray (R1-R9).

Identifier: WBbt:0006931
Parent terms: is a male-specific anatomical entity; is a blast cell
Child terms with annotated genes: R1 (6); R2 (6); R3 (7); R4 (7); R5 (7); R6 (7); R7 (6); R8 (6); R9 (6)

Genes expressed here (1):
- acn-1 (Inactive angiotensin-converting enzyme-related protein): (Nematoda Life Stage, in situ reporter) PMID:14559923

Further genes annotated to more specific terms (7):
egl-5 bro-1 mab-20 hlh-2 rnt-1 madd-2 lin-32
